Organism: Macaca mulatta
Source: Gene Ontology annotations
Aspect: biological process
Evidence codes: IEA electronic annotation

Genes annotated directly (2):
- ABCC5 (ATP binding cassette subfamily C member 5): involved in, IEA
- ABCC11 (ATP binding cassette subfamily C member 11): involved in, IEA

Further genes annotated to more specific terms (31):
- SLC25A23 (solute carrier family 25 member 23)
- SLC25A31 (solute carrier family 25 member 31)
- LOC719811 (ADP/ATP translocase 3)
- SLC25A41 (solute carrier family 25 member 41)
- SLC25A51 (solute carrier family 25 member 51)
- SLC35B3 (solute carrier family 35 member B3)
- LRRC8B (leucine rich repeat containing 8 VRAC subunit B)
- CALHM2 (calcium homeostasis modulator family member 2)
- SLC17A9 (solute carrier family 17 member 9)
- ABCC4 (ATP binding cassette subfamily C member 4)
- LRRC8E (leucine rich repeat containing 8 VRAC subunit E)
- SLC25A5 (solute carrier family 25 member 5)
- SLC25A53 (solute carrier family 25 member 53)
- ABCC6 (ATP binding cassette subfamily C member 6)
- SLC25A42 (solute carrier family 25 member 42)
- LRRC8C (leucine rich repeat containing 8 VRAC subunit C)
- LRRC8A (leucine rich repeat containing 8 VRAC subunit A)
- LOC695041 (mitochondrial adenyl nucleotide antiporter SLC25A24-like)
- SLC25A25 (solute carrier family 25 member 25)
- SLC25A52 (solute carrier family 25 member 52)
- SLC25A4 (solute carrier family 25 member 4)
- PANX1 (pannexin 1)
- CALHM3 (calcium homeostasis modulator 3)
- SLC25A24 (solute carrier family 25 member 24)
- SLC25A17 (solute carrier family 25 member 17)
- SLC25A43 (solute carrier family 25 member 43)
- SLC46A2 (solute carrier family 46 member 2)
- SLC19A1 (solute carrier family 19 member 1)
- ANKH (ANKH inorganic pyrophosphate transport regulator)
- SLC35B2 (solute carrier family 35 member B2)
- CALHM1 (calcium homeostasis modulator 1)

GO term: purine nucleotide transport
The directed movement of a purine nucleotide, any compound consisting of a purine nucleoside esterified with (ortho)phosphate, into, out of or within a cell.
Identifier: GO:0015865
Parent terms: is a nucleotide transport
Child terms with annotated genes: guanine nucleotide transport (7); purine ribonucleotide transport (29); adenine nucleotide transport (32)
